Organism: Homo sapiens
Source: Biocyc, Enrichment Map gene sets

Genes (11):
ACADSB, BCKDHA, DLD, BCKDHB, BCAT1, ACAT1, ECHS1, HSD17B10, ACAT2, DBT, BCAT2

Pathway: L-isoleucine degradation
Identifier: ILEUDEG-PWY
